Organism: Saccharomyces cerevisiae S288C
Source: Gene Ontology annotations
Aspect: biological process
Evidence codes: IBA biological aspect of ancestor; IMP mutant phenotype

Genes annotated directly (2):
- BNA7 (arylformamidase): involved in, IMP PMID:18205391
- KOG1 (ubiquitin-binding TORC1 subunit KOG1): involved in, IBA

Further genes annotated to more specific terms (11):
ASH1, CDC42, FLO8, MSN1, MSS11, OPT2, PHD1, RAS2, RGA1, SNF1, TEC1

GO term: positive regulation of cell growth
Any process that activates or increases the frequency, rate, extent or direction of cell growth.
Identifier: GO:0030307
Synonyms: up regulation of cell growth; up-regulation of cell growth; upregulation of cell growth
Parent terms: is a regulation of cell growth; is a positive regulation of growth; is a positive regulation of cellular process
Regulates: positively regulates cell growth
Child terms with annotated genes: positive regulation of unidimensional cell growth (1); positive regulation of pseudohyphal growth (10)
